# protein ubiquitination

Organism: Xenopus laevis
Source: Gene Ontology annotations
Aspect: biological process
Evidence codes: IDA direct assay; IEA electronic annotation; IMP mutant phenotype; ISS sequence or structural similarity

The process in which one or more ubiquitin groups are added to a protein.

Genes annotated directly (5):
- ccnf.L (cyclin F L homeolog): acts upstream of or within, ISS
- fbxl17.L (F-box and leucine-rich repeat protein 17 L homeolog): acts upstream of or within, ISS
- traip.L (TRAF interacting protein L homeolog): acts upstream of or within, IMP PMID:30595436; IDA PMID:30842657; IDA PMID:30979826; IEA
- ube2d4.L (ubiquitin conjugating enzyme E2 D4 L homeolog): acts upstream of or within, IDA PMID:18021256; IEA
- vcp.S (valosin containing protein S homeolog): acts upstream of or within, ISS

Genes annotated directly: acts upstream of or within, IEA (314):
rnf40.L, fbxo32.L, rnf19a.S, rnf151.S, mycbp2.L, socs1.S, sh3rf1.L, marchf4.S, ube3a.S, chfr.L, socs7.L, syvn1.L, asb1.L, socs1.L, socs6.S, asb12.2.L, klhl15.L, rnf168.S, ube2g1.L, nedd4l.S, socs5.S, cul2.S, marchf8.L, rnf182.L, dtx1.L,
crbn.S, rnf8.L, ube4a.S, uba1.S, traf6.S, traf6.L, trip12.L, cul4a.S, kcmf1.L, klhl17.L, tiparp.S, siah2.L, dtx1.S, fbxo43.S, asb13.L, asb16.L, rnf103.L, socs4.L, dcaf11.L, spsb4.L, rnf14.5.S, klhl20.S, ube2g1.S, parp2.L, rnf20.L,
pex10.S, fbxo5.L, chfr.S, socs6.L, ube4b.L, rnf146.S, rnf185.S, cblb.S, rnf40.S, skp1.L, rnf144b.S, fbxo9.S, klhdc10.L, asb8.L, rnf144a.S, asb18.L, arih1.S, rnf111.S, rfwd3.S, asb7.S, rnf151.L, ube2n.S, rnf14.L, fbxo43.L, asb2.S,
trim72.L, rnf14.4.L, arih2.L, klhl36.L, fbxo31.S, wsb1.L, socs3l.S, fem1c.L, mgrn1.S, dcaf1.S, rfwd3.L, dtx3l.L, dcaf1.L, mib2.L, crbn.L, asb14.L, dcaf12.S, marchf9.L, fbxo31.L, cul5.L, keap1.L, asb11.L, cul9.L, ppil2.S, uhrf2.S,
smurf1.L, asb2.L, dtl.L, rnf10.S, rnf2.S, trim37.S, siah1.S, wsb1.S, rnf19b.S, mul1a.S, smurf1.S, klhl21.S, pex2.L, rnf41.S, cul5.S, dtl.S, cul2.L, wsb2.L, asb9.L, nedd4.S, ppp1r11.L, marchf3.S, klhl12.L, rnf166.L, ube2d3.L,
wwp1.L, ube2s.S, cblc.S, med8.L, rnf111.L, itch.L, rnf103.S, znrf1.S, asb18.S, socs5.L, rnf157.L, ubr1.L, rnf128.L, rab40c.S, fbxl20.S, parp2.S, asb5.S, ubac1.S, pdzrn3.L, ube2n.L, dcaf10.L, arih2.S, fbxo32.S, socs3.L, ring1.S,
siah3.L, med8.S, anapc16.S, ltn1.L, dtx3.L, socs7.S, cbl.L, fbxo9.L, smurf2.S, hecw1.S, cblb.L, smurf2.L, anapc2.L, uhrf2.L, ube2z.S, rnf181.S, ube2t.S, cish.S, spsb1.L, tulp4.S, hectd1.S, rnf114.S, rnf114.L, mib1.L, rnf125.L,
fbxo5.S, rnft1.L, dda1.L, rnf19a.L, stub1.L, mib1.S, rnf123.L, birc6.L, tiparp.L, keap1.S, dcaf13.S, rnf2.L, spop.L, prpf19.L, mylip.L, klhl15.S, socs2.L, dcaf12.L, stub1.S, rnf5.L, mylip.S, pex12.L, marchf5.L, cul1.L, fbxo45.L,
pex12.S, rnf138.S, mib2.S, dcaf17.L, ubox5.S, wdsub1.S, pcnp.S, herc2.L, itch.S, klhl13.L, asb5.L, birc6.S, asb15.L, nedd4.L, rnf166.S, fem1b.L, ankib1.S, klhl25.S, klhl22.L, rnf43.S, ubr2.S, asb7.L, rab40b.L, cbl.S, dcaf15.S,
rnf19b.L, dtx4.L, rnf185.L, anapc15.L, socs2.S, socs3.S, spsb3.S, vcpip1.L, mkrn1.S, skp1.S, ring1.L, rnf170.L, rnf121.S, dcaf15.L, rnf125.S, asb6.S, spopl.L, rnf149.L, klhl22.S, znrf3.L, cul1.S, fbxw5.S, klhl17.S, cbll1.S, neurl2.L,
pex10.L, rab40c.L, sh3rf1.S, cul4a.L, cbll1.L, cish.L, wdr24.L, spsb1.S, vcpip1.S, marchf8.S, dtx2.S, wwp2.S, ube2s.L, klhl13.S, trim37.L, anapc4.L, tmem129.L, asb4.S, uba1.L, rnf157.S, siah3.S, rnf144b.L, hectd1.L, dtx2.L, dtx3-like.L,
wwp2.L, asb12.L, fbxl20.L, rnf217.L, uhrf1.S, spsb3.L, syvn1.S, ube2c.L, klhl36.S, socs4.S, rbbp6.L, wwp1.S, cul4b.S, trip12.S, ube4a.L, socs3l.L, pcnp.L, asb6.L, nedd4l.L, rnf43.L, rnf41.L, trim33.L, rnf144a.L, rnf5.S, dcaf13.L,
rnf146.L, rnf126.S, rnf8.S, fbxo45.S, asb3.S, rnf152.L, rnf14.5.L, rnf126.L, rnf152.S, spsb4.S, marchf9.S, rc3h1.L, ube3a.L, spop.S

Genes annotated directly: acts upstream of or within, ISS; IEA (14):
- cul3.L (cullin 3 L homeolog)
- cul3.S (cullin 3 S homeolog)
- ddb1.S (damage-specific DNA binding protein 1 S homeolog)
- fbxl15.L (F-box and leucine-rich repeat protein 15 L homeolog)
- fbxl5.L (F-box and leucine-rich repeat protein 5 L homeolog)
- hace1.L (HECT domain and ankyrin repeat containing E3 ubiquitin protein ligase 1 L homeolog)
- klhl20.L (kelch like family member 20 L homeolog)
- klhl25.L (kelch like family member 25 L homeolog)
- marchf2.S (membrane associated ring-CH-type finger 2 S homeolog)
- rlim.L (ring finger protein, LIM domain interacting L homeolog)
- rlim.S (ring finger protein, LIM domain interacting S homeolog)
- rnf182.S (ring finger protein 182 S homeolog)
- tnfaip1.L (TNF alpha induced protein 1 L homeolog)
- znrf3.S (zinc and ring finger 3 S homeolog)

Genes annotated directly: acts upstream of or within, IEA; ISS (5):
mul1.L rnf168.L anapc16.L arih1.L klhl21.L

Further genes annotated to more specific terms (23):
- birc7.S (baculoviral IAP repeat containing 7 S homeolog)
- fbxl7.S (F-box and leucine-rich repeat protein 7 S homeolog)
- hectd2.S (HECT domain containing E3 ubiquitin protein ligase 2 S homeolog)
- mkrn2.L (makorin ring finger protein 2 L homeolog)
- mkrn3.S (makorin ring finger protein 3 S homeolog)
- obi1.L (ORC ubiquitin ligase 1 L homeolog)
- peli1.L (pellino E3 ubiquitin protein ligase 1 L homeolog)
- peli2.L (pellino E3 ubiquitin protein ligase family member 2 L homeolog)
- peli2.S (pellino E3 ubiquitin protein ligase family member 2 S homeolog)
- rbx1.L (ring-box 1, E3 ubiquitin protein ligase L homeolog)
- rbx1.S (ring-box 1, E3 ubiquitin protein ligase S homeolog)
- rmnd5a.L (required for meiotic nuclear division 5 homolog A L homeolog)
- rnf115.L (ring finger protein 115 L homeolog)
- rnf115.S (ring finger protein 115 S homeolog)
- rnf180.S (ring finger protein 180 S homeolog)
- rnf220.L (ring finger protein 220, gene 1 L homeolog)
- skp2.L (S-phase kinase-associated protein 2, E3 ubiquitin protein ligase L homeolog)
- traf2.L (TNF receptor associated factor 2 L homeolog)
- trim32.L (tripartite motif containing 32 L homeolog)
- ube2w.S (ubiquitin conjugating enzyme E2W (putative) S homeolog)
- ube3b.S (ubiquitin protein ligase E3B S homeolog)
- ube3c.L (ubiquitin protein ligase E3C L homeolog)
- ube3c.S (ubiquitin protein ligase E3C S homeolog)

Identifier: GO:0016567
Synonyms: protein ubiquitinylation; protein ubiquitylation
Parent terms: is a protein modification by small protein conjugation
Child terms with annotated genes: protein polyubiquitination (58); protein monoubiquitination (16); protein autoubiquitination (7)
